microRNA set: activation of NF-kappaB-inducing kinase activity (GO:0007250)
Species: Rattus norvegicus
Database: miEAA, GO Annotations indirect mature

microRNAs (2):
- rno-miR-146a-5p
- rno-miR-351-3p
